GO term: calcium-dependent protein serine/threonine phosphatase regulator activity
Species: Xenopus tropicalis
Database: Gene Ontology annotations
Description: Binds to and modulates of the activity of the enzyme calcium-dependent protein serine/threonine phosphatase.
Identifier: GO:0008597
Parent terms: is a protein phosphatase regulator activity
Aspect: molecular function
Evidence codes: IBA biological aspect of ancestor

Genes annotated directly (3):
- ppp3r1 (protein phosphatase 3 regulatory subunit B, alpha): enables, IBA
- rcan1 (regulator of calcineurin 1): enables, IBA
- rcan2 (regulator of calcineurin 2): enables, IBA
